Relations of Homo sapiens WDR47 in curated interaction databases, through Pathway Commons

WDR47 interacts with AGO2 (BioGRID) [PMID 29955039]; ANGPTL4 (IntAct/BioGRID) [PMID 28514442, 33961781]; CAMSAP2 (BioGRID) [PMID 34079125]; CDK11A (BioGRID) [PMID 26186194]; CHFR (IntAct/HPRD) [PMID 16169070]; COBL (IntAct/BioGRID) [PMID 28514442, 33961781]; DISC1 (IntAct) [PMID 31413325]; DSCR9 (IntAct) [PMID 35914814]; DYRK1A (BioGRID) [PMID 31024071]; FAIM (BioGRID) [PMID 33961781]; FAM107A (IntAct/HPRD) [PMID 16169070]; FAM163A (IntAct/BioGRID) [PMID 28514442, 33961781]; GLIS2 (BioGRID) [PMID 33961781]; GPM6A (BioGRID) [PMID 33961781]; IDS (BioGRID) [PMID 26186194, 33961781]; KIF24 (BioGRID) [PMID 33961781]; MAPT (IntAct) [PMID 35063084]; MYC (BioGRID) [PMID 29467282]; NME2 (BioGRID) [PMID 33961781]; NMS (BioGRID) [PMID 33961781]; PHKA1 (BioGRID) [PMID 33961781]; PLB1 (IntAct/BioGRID) [PMID 28514442, 33961781]; POC1B (IntAct/BioGRID) [PMID 28514442, 33961781]; RAB11FIP5 (BioGRID) [PMID 33961781]; RHEX (IntAct/BioGRID) [PMID 26186194, 28514442, 33961781].
WDR47 interacts with RHPN1 (IntAct/BioGRID) [PMID 28514442]; RUSC2 (BioGRID) [PMID 34432492]; SAXO5 (IntAct/BioGRID) [PMID 28514442, 33961781]; SVIL (BioGRID) [PMID 33961781]; TCEA2 (IntAct/BioGRID/HPRD) [PMID 16169070]; TCF4 (IntAct/BioGRID) [PMID 25609649]; TCL1A (IntAct/BioGRID) [PMID 25416956]; TP53 (BioGRID) [PMID 32807901]; TRIM67 (BioGRID) [PMID 36215168]; USP21 (BioGRID) [PMID 27621083]; VIRMA (BioGRID) [PMID 29507755]; VWA2 (IntAct/BioGRID) [PMID 28514442, 33961781].